GO term: negative regulation of strand invasion
Species: Saccharomyces cerevisiae S288C
Database: Gene Ontology annotations
Description: Any process that decreases the rate, frequency or extent of strand invasion. Strand invasion is the process in which the nucleoprotein complex (composed of the broken single-strand DNA and the recombinase) searches and identifies a region of homology in intact duplex DNA. The broken single-strand DNA displaces the like strand and forms Watson-Crick base pairs with its complement, forming a duplex in which each strand is from one of the two recombining DNA molecules.
Identifier: GO:0060543
Synonyms: negative regulation of Rad51-mediated strand invasion
Parent terms: is a negative regulation of DNA recombination; is a regulation of strand invasion
Regulates: negatively regulates DNA strand invasion
Aspect: biological process
Evidence codes: IDA direct assay; IMP mutant phenotype

Genes annotated directly (1):
- MPH1 (3'-5' DNA helicase): involved in, IDA PMID:19136626; IMP PMID:19136626
